Organism: Bos taurus
Source: Gene Ontology annotations
Aspect: cellular component
Evidence codes: IBA biological aspect of ancestor; IDA direct assay; IEA electronic annotation; ISS sequence or structural similarity

Genes annotated directly (5):
- HSD3B1 (hydroxy-delta-5-steroid dehydrogenase, 3 beta- and steroid delta-isomerase 1): located in, IDA PMID:9142691
- NAPEPLD (N-acyl phosphatidylethanolamine phospholipase D): is active in, IEA
- PGRMC1 (progesterone receptor membrane component 1): located in, IEA; ISS
- STX17 (syntaxin 17): located in, ISS; IEA
- TTYH1 (tweety family member 1): is active in, IBA

Genes annotated directly: located in, IEA (4):
CYB5D2 PGRMC2 FTCD AQP8

GO term: smooth endoplasmic reticulum membrane
The lipid bilayer surrounding the smooth endoplasmic reticulum.
Identifier: GO:0030868
Synonyms: SER membrane; smooth ER membrane
Parent terms: is a endoplasmic reticulum membrane; is a bounding membrane of organelle; part of smooth endoplasmic reticulum
